protein homooligomerization
Xenopus tropicalis, Gene Ontology annotations

The process of creating protein oligomers, compounds composed of a small number, usually between three and ten, of identical component monomers. Oligomers may be formed by the polymerization of a number of monomers or the depolymerization of a large protein polymer.

Identifier: GO:0051260
Synonyms: protein homooligomer assembly; protein homooligomer biosynthesis; protein homooligomer biosynthetic process; protein homooligomer formation
Parent terms: is a protein complex oligomerization
Child terms with annotated genes: protein homotetramerization (9)
Aspect: biological process
Evidence codes: IBA biological aspect of ancestor; IEA electronic annotation; ISS sequence or structural similarity

Genes annotated directly: acts upstream of or within, IEA (48):
kctd15, kcna1, kcna6, kctd3, LOC100497714, kcnv2, kcnf1, prnp, kctd18, kcnb1, XB5843935, kcnrg, kctd16, kcna4, kctd7, kctd14, kcnd1, kcns3, kcng3, kctd17, kctd4, kctd1, shkbp1, kctd9, kcnv1,
kctd10, kcnd2, kcnd3, kctd8, kctd12, kcnc4, tnfaip1, kctd6, kcnc2, kcns1, kcna5, kcnb2, kcna2, kctd2, kcna10, kctd5, kcna3, kcng4, kcng1, kcng2, LOC100494007, kcns2, kcna7

Genes annotated directly: acts upstream of or within, ISS (4):
- tifa (TRAF-interacting protein with forkhead-associated domain)
- trim72 (tripartite motif containing 72, E3 ubiquitin protein ligase)
- spast (spastin)
- letm1 (leucine zipper-EF-hand containing transmembrane protein 1)

Genes annotated directly: involved in, IBA (9):
- atl2 (atlastin GTPase 2)
- rnf112.1 (ring finger protein 112, gene 1)
- rnf112l.2 (RING finger protein 112 like gene 2)
- rnf112.4 (RING finger protein 112 gene 4)
- rnf112 (ring finger protein 112)
- atl1 (atlastin GTPase 1)
- LOC116407644
- rnf112.2
- atl3 (atlastin GTPase 3)

Further genes annotated to more specific terms (9):
atp5if1, crtc3, usp16, gnmt, vasp, evl, crtc1, tdo2, crtc2
